# BMS-911543

Organism: Homo sapiens
Source: DGIdb

Targets (4):
- JAK1 (Janus kinase 1): inhibitor; GuideToPharmacology
- JAK2 (Janus kinase 2): inhibitor; ChEMBL, GuideToPharmacology, JAX-CKB
- JAK3 (Janus kinase 3): inhibitor; GuideToPharmacology
- TYK2 (tyrosine kinase 2): inhibitor; GuideToPharmacology
